Structure: SM1R.paa
Species: Caenorhabditis elegans
Database: Alliance of Genome Resources curated wild-type expression
Description: Diagonal tail muscle cell of pedigree SM1R.paa.
Identifier: WBbt:0007307
Parent terms: is a post-embryonic cell; is a diagonal muscle right

Genes expressed here (1):
- dig-1 (Mesocentin): (Nematoda Life Stage, in situ reporter) PMID:16887823
